Organism: Homo sapiens
Source: Enrichr
Each entry lists genes read from a pathway figure of a published paper.

PMC4832395 F4: GSK3B, ELOVL6, PKLR, FAS, SCAP, F2
PMC4833515 F3: CORT, HSD3B1, CYP11A1, CYP11B2, HSD3B2, CYP11B1
PMC6678174 F1: PINK1, FUNDC1, BNIP3, ARIH1, OPTN
PMC3518543 F4: MYD88, SRC, CD40, TIRAP, TLR4
PMC6291713 F8: BAD, STAT3, ZAN, IFNG, BCL2, TYK2, MTOR, JAK2
PMC4835201 F10: BECN1, MYD88, MTOR, TICAM1, TLR4
PMC7045519 F3: BAP1, CBS, G3BP1, WDR76, ELAVL1, HIF1A, FADS2
PMC4835424 F1: MVK, CRPPA, KLHL27, PGP, GAPDH-PS15, GAPDH, PDC
PMC6332742 F1: C1RB, C1RA, C1S2, C1S1, PRCP, PLG
PMC4083752 F1: TGFB3, IL23R, PDK1, FOXO3, FOXO1, SGK1
PMC4835942 F1: CASR, TFEB, IGF1, ULK1, MTOR, ATG5
PMC6059371 F1: CASP8, CASP9, DIABLO, BAX, CASP3, FADD
PMC2798195 F9: TLR2, TLR1, CD14, TLR6, TLR4
PMC4836414 F1: LDHA, HPR, ADO, C2, PTS
PMC2567351 F1: NPAT, LCK, CDK4, CD28, GRB2, LAT
PMC4633914 F1: AKT1, PPP2R1A, CIP2A, MTOR, FOXO1, MDM2
PMC4837572 F3: SRC, GSK3B, MARCKS, CAV1, CDC42
PMC3467356 F1: EGR1, VDR, SP1, PTPRO, IRF8, H2-OB, HLA-DOB
PMC4838829 F4: SCD, ELOVL5, ELOVL6, FASN, ELOVL7, ACSBG1, FADS2
PMC4839264 F7: RPS6, RICTOR, PDK1, MTOR, ALK
PMC4203662 F1: MLST8, PTEN, RICTOR, PDK1, MTOR, SGK1
PMC4839493 F1: PTH, CYP27B1, CYP24A1, CYP2R1, FGF23
PMC4839493 F7: VDR, IL6, APC, CAT, CDH1, CDK2, BAX, EGFR
PMC4839494 F2: IL6, ADORA2B, ADORA2A, ADORA3, ADORA1
PMC4841025 F6: RXRA, SCD, PPARA, PPARG, RARA, KERA, PPARD
PMC6316616 F2: IRF1, ARHGAP21, CFH, IFNG, PDCD4, GRSF1, CDC42, MALT1
PMC4842122 F1: SMAD3, SMAD2, NOTCH1, SHH, SMAD4, SMO, PTCH1, TGFBR2
PMC4364827 F3: RNF168, BLM, XRCC4, ATM, RNF8
PMC4843516 F2: NCR2, AKT1, AKT2, PDK1, SGK1
PMC4844615 F3: TLR2, MYD88, TRAF6, FOS, TIRAP, IRAK4, TLR4
PMC4844852 F1: TF, TRF, ARNT, CYP1A2, CYP1A1, AHR, CYP1B1
PMC4845178 F1: TGFB2, SOX2, RARB, NR2F1, SOX9, RARA, NANOG, BMP7
PMC4847613 F6: CDX2, RHO, HMGCR, GATA3, TEAD4
PMC4848008 F2: SMO, PTCH2, PTCH1, NANOG, GLI1
PMC4848008 F3: SOX2, STAT3, PDCD4, NANOG, CD44
PMC4848607 F2: IRF3, TRIM15, TLR8, IRF7, TLR3
PMC4848973 F5: RHOA, XIAP, BCL2, HOXD10, CD44, RHOC
PMC6791057 F2: AR, EGF, FGFR1, ETV4, ETV5, EGFR, FGFR2
PMC4849425 F2: CEBPA, H2-EA, TGFB3, HGF, HLA-DRA, CBLC
PMC4849794 F7: DES, OAT, JUN, STAT1, E2F4, TAF6

Collection: PFOCR Pathways 2023
